translation factor activity, RNA binding
Macaca mulatta, Gene Ontology annotations

Functions during translation by binding to RNA during polypeptide synthesis at the ribosome.

Identifier: GO:0008135
Parent terms: is a translation factor activity
Aspect: molecular function
Evidence codes: IBA biological aspect of ancestor; IEA electronic annotation

Genes annotated directly (5):
- CPEB2 (cytoplasmic polyadenylation element binding protein 2): enables, IBA
- EIF2B3 (eukaryotic translation initiation factor 2B subunit gamma): contributes to, IEA
- CPEB3 (cytoplasmic polyadenylation element binding protein 3): enables, IBA; IEA
- CPEB1 (cytoplasmic polyadenylation element binding protein 1): enables, IBA
- CPEB4 (cytoplasmic polyadenylation element binding protein 4): enables, IBA

Genes annotated directly: enables, IEA (4):
EIF4G1, EIF4G2, EIF4G3, MTIF3
